TG(22:1(13Z)/18:2(9Z,12Z)/22:5(7Z,10Z,13Z,16Z,19Z))
Homo sapiens, Harmonizome dataset HMDB Metabolites of Enzymes

Link: http://www.hmdb.ca/metabolites/HMDB51677
Set type: metabolite
Association: protein-metabolite associations by manual literature curation
Measurement: association by literature curation

Genes (34):
LIPF APOA4 CETP P4HB MOGAT3 PNPLA3 APOA5 APOC3 PLB1 CPT2 LPL MGLL APOA1 CEL LIPA MOGAT2 MTTP PNPLA4 DGAT1 SLC27A1 DGAT2 LIPC PNLIPRP1 MOGAT1 CD36
LIPE APOE PNLIPRP2 CPT1A CPT1B CES1 LIPG APOB PNLIP
